Organism: Homo sapiens
Source: miEAA, miRTarBase mature

microRNAs (77):
hsa-let-7a-5p, hsa-let-7b-5p, hsa-let-7c-5p, hsa-let-7d-5p, hsa-let-7e-5p, hsa-let-7f-5p, hsa-let-7g-5p, hsa-let-7i-5p, hsa-miR-1273h-5p, hsa-miR-1276, hsa-miR-1277-5p, hsa-miR-134-5p, hsa-miR-149-3p, hsa-miR-16-1-3p, hsa-miR-1827, hsa-miR-190a-3p, hsa-miR-1910-3p, hsa-miR-197-3p, hsa-miR-296-3p, hsa-miR-30b-3p, hsa-miR-3118, hsa-miR-3164, hsa-miR-3187-3p, hsa-miR-3192-5p, hsa-miR-3612,
hsa-miR-3689a-3p, hsa-miR-3689b-3p, hsa-miR-3689c, hsa-miR-3929, hsa-miR-4432, hsa-miR-4435, hsa-miR-4458, hsa-miR-4478, hsa-miR-4486, hsa-miR-4500, hsa-miR-451b, hsa-miR-4537, hsa-miR-455-3p, hsa-miR-4649-5p, hsa-miR-4696, hsa-miR-4701-5p, hsa-miR-4716-5p, hsa-miR-4728-5p, hsa-miR-4755-3p, hsa-miR-4756-3p, hsa-miR-4781-3p, hsa-miR-490-3p, hsa-miR-5011-5p, hsa-miR-508-5p, hsa-miR-511-3p,
hsa-miR-5186, hsa-miR-548s, hsa-miR-5580-3p, hsa-miR-562, hsa-miR-588, hsa-miR-650, hsa-miR-6511a-5p, hsa-miR-6512-3p, hsa-miR-6516-5p, hsa-miR-661, hsa-miR-6720-5p, hsa-miR-6729-5p, hsa-miR-6779-5p, hsa-miR-6780a-5p, hsa-miR-6785-5p, hsa-miR-6799-5p, hsa-miR-6818-5p, hsa-miR-6820-3p, hsa-miR-6849-3p, hsa-miR-6867-5p, hsa-miR-6883-5p, hsa-miR-7106-5p, hsa-miR-766-3p, hsa-miR-7703, hsa-miR-7851-3p,
hsa-miR-939-3p, hsa-miR-98-5p

microRNA set: TRMO
